Phenotype: Anomic aphasia
Species: Homo sapiens
Database: Human Phenotype Ontology gene annotations
Description: An inability to name people and objects that are correctly perceived. The individual is able to describe the object in question, but cannot provide the name.
Identifier: HP:0030784
Synonyms: Amnesic aphasia; Amnestic aphasia; Anomia; Nominal aphasia; Word-finding difficulty
Parent terms: is a Aphasia

Genes with this phenotype in their diseases (10):
- PSEN1 (presenilin 1): Semantic dementia (ORPHA:100069, very frequent)
- MAPT (microtubule associated protein tau): Semantic dementia (ORPHA:100069, very frequent); Progressive supranuclear palsy-progressive non-fluent aphasia syndrome (ORPHA:240112, very frequent)
- TREM2 (triggering receptor expressed on myeloid cells 2): Semantic dementia (ORPHA:100069, very frequent)
- APOE (apolipoprotein E): Alzheimer disease 4 (OMIM:606889, 1/2)
- CHMP2B (charged multivesicular body protein 2B): Semantic dementia (ORPHA:100069, very frequent)
- PSEN2 (presenilin 2): Alzheimer disease 4 (OMIM:606889, 1/2)
- PLP1 (proteolipid protein 1): Pelizaeus-Merzbacher disease in female carriers (ORPHA:280229, occasional)
- LAMB1 (laminin subunit beta 1): adult-onset leukoencephalopathy without lacunae (OMIM:621424, 2/2)
- TMEM106B (transmembrane protein 106B): Semantic dementia (ORPHA:100069, very frequent)
- GRN (granulin precursor): Semantic dementia (ORPHA:100069, very frequent)
